MP_HEART_RIGHT_VENTRICLE_HYPOPLASIA
Mus musculus, MSigDB 2026.2.Mm, Mammalian Phenotype Ontology

decrease in the number of normal cells in normal arrangement in the heart right ventricle, typically resulting in decreased size

Exact source: MP:0010422

Members (13):
- Pitx2 (paired-like homeodomain transcription factor 2)
- Sinhcaf (SIN3-HDAC complex associated factor)
- Dnah5 (dynein, axonemal, heavy chain 5)
- Cfc1 (cryptic, EGF-CFC family member 1)
- Fgfr2 (fibroblast growth factor receptor 2)
- Sc5d (sterol-C5-desaturase)
- Hand2 (heart and neural crest derivatives expressed 2)
- Slit2 (slit guidance ligand 2)
- Mmp21 (matrix metallopeptidase 21)
- Tmem67 (transmembrane protein 67)
- Nek8 (NIMA (never in mitosis gene a)-related expressed kinase 8)
- Mmachc (methylmalonic aciduria cblC type, with homocystinuria)
- Cntrl (centriolin)
